Gene set: NEUROD2 26341353 ChIP-Seq CORTEX Mouse
Species: Mus musculus
Database: Enrichr library ChEA 2022
Study: PMID:26341353
Set type: target genes near binding peaks of a transcription factor in ChIP experiments
Resource: https://maayanlab.cloud/chea3/

Genes (1481):
Cdc5l, Mlycd, Timeless, Lman2, Srgap3, Plscr3, Lypd2, Brms1, Nprl2, Tmem218, Ica1l, Rpl22l1, Ipp, Cst8, Mknk2, Pfn3, Tmprss7, Ctrl, Il31ra, Il10, Mr1, Ccdc142, Icmt, Cul9, Ywhag,
Sall1, Col5a1, Krtap4-8, Rab23, Pex10, Zbtb40, Pknox1, Mthfd2, Slc15a2, Rnf24, Isl2, Anxa8, Dao, Ddost, Spc25, Spag5, Prok1, Zw10, Treh, Plxnc1, Slbp, Nufip2, Mtmr12, Sohlh2, Gcnt7,
Fbf1, Scarb2, Plekha1, Pnkd, Gar1, Rgl3, Sh3bp5l, Moap1, Hdhd2, Gga3, Tmem198, Pmp2, Cnot2, Slc1a6, Phox2a, Slc38a2, Pcdhgb4, Rcor2, Klhdc8a, Med10, Myl7, Pex1, Syn2, Pde6g, Sema5a,
Wscd1, Fgr, Pnpla3, Nefh, Gbgt1, Acot1, Usp25, Tmem63a, Pds5a, Cln3, Rtbdn, Cirbp, Pwp2, Cldn14, Ndufb7, Alcam, Ntsr2, Pbx3, Gpr18, Tgif2, Adam11, Cd79a, Cdc42bpg, Sdk2, Slc12a8,
Ankar, Ube2d2a, Gpr34, Wdr27, Tm7sf3, Mpv17l, Tpr, Socs3, Glb1l3, Kif12, Ptges, Cbx7, Krt32, Nudt16l1, Dip2c, Fbxo36, Atrnl1, Itga7, Cdk5r2, Acacb, Dctn3, Svop, Fbxw4, Procr, Cdk5r1,
Snx16, Lrrc63, Npas2, Nap1l1, Masp1, Kbtbd11, Nme1, Kdm2a, Gpr21, Golga7b, Apc2, Pigz, Cntfr, Prkag3, Il18bp, Ttyh2, Ddr2, Ddt, Cadm4, Lrpap1, Lclat1, Enpp7, Atp2a2, Arfgef2, Mrpl36,
Lmbrd1, Pnliprp1, Ecscr, Nrtn, Krt31, Tmem44, Sp5, Dlg5, Pogk, Cdr2l, Pde4a, Lig4, Iqgap2, Cimap1c, Pias2, Ptpru, Cnpy3, Adarb2, Srrm3, Robo1, Srp68, Fkbp2, Cacybp, Shc3, Tnnc1,
Cdh20, Scrt1, Eif4e1b, Fzr1, Hsd17b2, Rpl7l1, Utp23, Tmbim6, Pgs1, Lep, Phldb2, Raly, Gtpbp4, Smc1b, Rbm22, Npdc1, Ldlrad2, Rnasek, Cd96, Atg10, Zdhhc14, Abhd4, Grxcr2, Krt12, Pex14,
Nat8l, Cmtm3, Gnl2, Gstm5, Pip5k1c, Mst1, Homez, Wdr81, Tsr2, Mnd1, Mpg, Mtmr11, Hnrnpa2b1, Pofut4, Phf2, Fibcd1, Mapda, Ccdc102a, Lxn, Ndufv1, Zfp36l2, Card10, Gnrh1, Nr4a1, Krt26,
Rps7, Nostrin, Pla2g4e, Slc45a3, Nisch, Kcnn3, Tmem151b, Morn3, Cox6a1, Cfl1, Kremen1, Tbx21, Cdc42ep1, Mrpl12, Cilp, Clec16a, Lrp10, Fyttd1, Ghdc, Wdfy4, Rnf114, Npl, Ppard, Dmxl1, Col7a1,
Ttc22, Trio, Plek2, Pqbp1, Vps8, Il20ra, Sar1b, Tmem183a, Zic5, Col9a1, Cln5, Zscan5b, Tspyl4, Speg, Gnat1, Tead3, Rcbtb1, Amn, Erich1, Znhit2, Spdya, Scml2, Ip6k3, Lpar3, Rffl,
Rassf6, Slc46a3, Tirap, Ube2e3, Onecut3, Prkca, Htr3b, Cry1, Cdc42ep4, Kcnk3, Abcc1, Polq, Erp27, Myh1, Cox7a2l, Msi2, Phactr1, Mycn, Lrfn3, Nags, Slc32a1, Pabpc1l, Rhoq, Klf11, Vrk3,
Akap11, Trmt5, Trpm8, Acap1, Ankrd39, Ppara, Mn1, Polr2j, Cct7, Shpk, Adora1, Morc3, Dgkb, Lztr1, Aatf, Coro1c, Ubxn11, Rasgef1c, Arid1b, Pelp1, Naa15, Fbxl16, Efnb2, Prdm2, Vangl1,
F3, Crygn, Slc16a9, Dpp10, Rab18, Shc2, Pitpnb, Dapp1, Dzip3, Mylk2, Fbln2, Lhx3, Kcnq3, Irf6, Rnf112, Tmbim4, Tmem98, Panx2, Nr2c1, Klc2, Zfand2a, Spock1, Mt3, Soat2, Trim16,
Mtss1, Catsperb, Bok, Mtf1, Anks3, Tspan8, Tsen54, Pkhd1l1, Odc1, Pcdhgb1, Tacr2, Mapkbp1, Il17b, Fam107b, Ylpm1, Mtmr9, Galr3, Alpi, Igsf9b, Mark2, Otp, Xrn1, Myl6, Hira, Tigd2,
Rrp7a, Taco1, Kmo, Tigd3, Ybx1, Col13a1, Sycp1, Foxo3, Lactb2, Rspo2, Ly6g5c, Pitrm1, Dnajc4, Cttnbp2, Atp6v1e1, Ptprn, Cstf2t, Matn2, Reln, Taf12, Akap6, Nap1l5, Shbg, Jmjd4, Dlg1,
Spats2, Ugt1a1, Rps6kb1, Prom1, Zyg11a, Slc13a3, Ece2, Nmnat2, Agl, Ngef, Robo2, Cygb, Klf6, Mif4gd, Rragd, Prr15l, Timm22, Fam43a, Dab2ip, Gas6, Tmem39a, Mcm9, Parvb, Tagln3, Zcchc8,
Ccdc85c, Bag2, Oas3, Pdpn, Tbc1d8, Rce1, Tbc1d23, Pfas, Dgkd, Phlda1, Sync, Vwc2, Gad1, Cdc6, Gli3, Rad18, Acaca, Cltc, Sirt7, Epha4, Mrpl10, Cps1, Mpp4, Usp7, Sema3a,
Tnk1, Ppp2cb, Slc29a4, Ksr2, Krt33a, Klhl18, Ifih1, Creb3l3, F7, Cd300c, Ep400, Krtap11-1, Tor1b, Ttl, Rhbdf1, Kbtbd7, Spp2, Tas1r1, Olig2, Pxmp4, Tmem50b, Clcn2, Arb2a, Sel1l2, Slc25a39,
Grm5, Faf2, Fhdc1, Krt7, Itga6, Pfn1, Nr1i3, Tbc1d2, Epc1, Chrne, Fbxo39, Alkbh6, Nedd4, Trafd1, Trim15, Gna12, Zfhx4, Ly6g6d, Rps14, Luc7l, Tmem120b, Ano2, Fam53a, Cpt1a, Rpgrip1l,
Mtnr1b, Zfyve16, Scrn1, Fos, Higd1b, Sp6, Cdk14, Hoxc13, Lman1l, Dnmt3a, Snx30, Cass4, Pphln1, Upk3b, Drc4, Pyy, Apof, Jph3, Wnk4, Chrd, Ankdd1b, Zscan20, Kcne1, Nvl, Krt19,
Tle2, Rprd2, Oit3, Rwdd2b, Ctxn1, Nrg4, Gnb3, Fut4, Fam161b, Mrpl15, Ube2v2, Ntrk2, Tra2b, L2hgdh, Adcy9, Ubn2, Prex1, Llgl2, Pabpc4, Aldh1l1, Trim33, Reep6, Dcps, Kdm4b, Spink7,
Tspan10, Kcnip1, Ifi44, Tmem116, Fgfr1, Epha2, Hyal3, Acot11, Casp7, Pank3, Qtrt1, Tspan18, Ppil1, Espn, Tcf4, Jam2, Gucy1a2, Echdc2, Ptgr1, Rnaseh2b, Pou6f2, Pdcl2, Dr1, Astn1, Phb2,
Ggt1, Gosr1, Epm2a, Sema3g, Gpr3, Slc19a3, Polr3a, Glt1d1, Sart1, Ttc21a, Tuft1, Pitpna, Cux1, Npy5r, Sec14l4, Rheb, Srl, Coro2a, Numb, Med24, Zdhhc21, Rspo1, Osbpl10, Ephb3, Mab21l1,
Sec14l1, Limd1, Nxt1, Zdhhc8, Ydjc, Numa1, Stoml1, Spin1, Hlx, Slc16a1, Vwce, Tnks, Nhej1, Serpinb8, Nfe2l2, Tifab, Filip1l, Flrt1, Coro7, Tg, Myh3, Plcl2, Ccl7, Usp37, Snrnp25,
Cggbp1, Prdm16, Pnma1, Mmp2, Ralgds, Allc, Fabp5, Obscn, Btbd2, Lasp1, Dact1, Arhgap28, Dvl1, Fads1, Kctd12, Egln3, Crkl, Gck, Epha6, Asgr1, Cnnm4, Ptp4a2, Eral1, Rtn4rl2, Krtap4-16,
Bmp1, Boc, Art4, Fbxl6, Col14a1, Trim29, Adh4, Adam12, Dlk2, Cpne5, Snrpf, Wdfy1, Rfng, Lrrc8a, Rem2, Cnga2, Irs1, Capn9, Efnb3, Arhgef10l, Akap9, Cyb5d2, Atp9a, Thpo, Wnt4,
Slc67a2, Guca1b, Tchp, Htt, B3gnt5, Hnrnpm, Lsm6, Ppm1b, Adamts20, Gspt1, Polr2g, Qsox2, Hus1, Gp1ba, Coxfa4l2, Sema5b, Pik3cb, Hes1, Hgsnat, Rnf157, Tet1, Adamts1, Adamts5, Serpinb5, Adcy3, Smad4,
Fbrsl1, Tmem106a, Rgs8, Bcl6b, Klf16, Greb1, Cog1, Acp2, Nploc4, Acp5, Tfrc, Anxa13, Nup214, Lypd5, Lpcat1, Zeb1, Rab9b, Kcnj12, Rhd, Rpl35a, Uncx, Cobll1, Psmb11, Dusp3, Ahcyl1,
Dnajc18, Tec, Tnfsf15, Glo1, Adcyap1r1, Pigo, Maneal, Cyp7b1, Cys1, Acrbp, Alkbh2, Plekhn1, Nol7, Slc26a4, Slc38a6, Cacna1e, Epha3, Dnajb14, Rfc4, Ctla4, Hmgn2, Pde10a, Rnf103, Ttc1, Nrip1,
Myh4, Fzd8, Slc45a4, Ndufb2, Ppl, Tmem209, Sdccag8, Pak2, Opn3, Arl13b, Atp7b, Cd40, Usp40, Rmnd5b, Ifngr1, Rab26, Qrich2, Nr0b2, Rbms1, Pcdh8, Gpsm1, Gem, Prok2, Cyb5r2, Cct5,
Daam2, Fbxo38, Mafa, Vdac2, Sec61a1, Lfng, Lbr, Eif4a2, Aifm2, Eif2b1, Shb, Cdc42, Fermt2, Clca1, Slc22a8, Cdadc1, Neurog1, Pcdha1, Pes1, Alg3, Trpc7, Trpm2, Uqcr11, Ipcef1, Tmem70, Gipc3,
Abcb6, Slc6a4, Ank1, Eml6, Nrxn2, Gclm, Pcdhga2, Glipr1l2, Capza1, Hcrt, Aebp1, Lyve1, Ddx52, Glp2r, Dexi, Syt2, Lmf2, Nkx2-2, Wdsub1, Pla2g12b, Nrap, Ngdn, Senp5, Abcg4, Trappc3,
Atg9b, Cdk15, Pip4k2c, Pgbd5, Slc7a6, Hic1, Slc25a44, Camk2g, Ttc39b, Nrp2, Nos1ap, Wdr54, Dnajb7, Grsf1, Park7, Antxr1, Padi6, Slc2a9, Fgf8, Sp2, Limk1, Ranbp9, Pus1, C1ql4, Taar5,
Slc17a1, Zcchc14, Prkab1, Arvcf, Cab39l, Cse1l, Slc30a4, Dnajb2, Lima1, Ddr1, Pctp, Cimip2b, Ncoa5, Lrrc58, Cbx2, Chtf8, Galntl5, Lss, Ptprg, Eaf2, Rpl13, Dlx3, Rac2, Pdc, Chrm3,
Tekt4, Lypd6, Inha, Cplx4, Cep164, Ugt1a9, St18, Parvg, Vps41, Rarg, Proz, Wasl, B3gnt4, Bola2, Flywch2, Ror1, Nbr1, Thap7, Grm4, Sycp2, Actr2, Snrnp35, Fermt3, Lgals1, Psmb3,
Il9, Ddx19b, Slfnl1, Meis1, Bag5, Tcf12, Clcn1, Lman1, Agpat3, Eif2d, Htr2b, Derl1, Kcne4, Sstr5, Bri3bp, Nbl1, Pde1c, Pomt1, Krt24, Tuba4a, Gsx2, Ttc29, Synm, Rpa1, Smyd3,
Nt5m, Cacng2, Foxk1, Trim14, Traf2, Pxt1, Fbxl18, Ankzf1, Rab44, Lmln, Ahnak, Lsm2, Dlg2, Smagp, Grb7, Bphl, Ermn, Mybphl, Dennd1a, Dap, Sf3b4, Plekhh3, Sh3bp4, Phf21a, Agbl5,
Midn, Mrpl1, Ccl4, Azin1, Slc13a5, Tbrg4, Rbm4b, Npvf, Abtb1, Lemd1, Cdc42bpa, Agt, Sbk2, Aoc3, Snx32, Myo18b, Recql4, Larp4b, Dlx4, Fscn2, Slc25a19, Ints7, Plau, Tmem88, Eif2b5,
Otub1, Prkar2a, Calr, Slc43a2, Smtn, Gdf3, Lsm14b, Tcn2, Zar1l, Cacng4, Ift57, Ubac1, Prr5, Sdf2l1, Dhrs11, Nfe2l3, Casc3, Rab3d, Fam193a, Trap1, Sema6d, Tusc2, Slc38a8, Gpr107, Ankrd46,
Pofut1, Alpk1, Tsnax, Thra, Slc7a4, Cage1, Esco1, Slc38a3, Mtx2, Slc4a1, Cblb, Igf2r, Daglb, Naa25, Gtse1, Zc3h7a, Arl4d, Arl6, Lmo4, Rab11b, Chd3, Hrk, Fcamr, Smurf2, Clrn1, Mdp1,
Mreg, Acsl6, Kcna1, Cog3, Ypel1, Coq6, Otor, Plk3, Gsg1l, Aire, Suz12, Btn1a1, Tex13a, Trim40, Stap2, Ikbke, Xrcc6, Epha5, Zbed4, Zmiz2, Efs, Gpr151, Phf11, Zbtb8a, Galr2,
Cpeb4, Nova2, Mrpl20, Flrt3, Mdm2, Zdhhc3, Fkbp5, Cyp8b1, Plin4, Nkx2-3, Erbb2, Zmym4, Srrt, Plk1, Scube1, Cnot12, Hes3, Fbxo7, Hmgcr, Nedd8, Idi1, Fam184a, Trpc4ap, Dntt, Ralb,
Bahcc1, Chad, Adam18, Tmtc1, Cd55, Suds3, Atxn1, Rogdi, Cd300lb, Cmpk1, Rps6ka1, Sox5, Agr2, Apoc3, Nfatc2ip, Wdr26, Chodl, Timm9, Asb2, Kcnh3, Mycbp2, Irs2, Dnpep, Ifnk, Elk4,
Tnf, Cd63, Alox12, Tacr3, Rnf144b, Ric8b, Npas4, Wdr37, Tmem9b, Pef1, Csf3r, Fam135a, Rimbp3, Grin2a, Zc3h11a, Pvalb, Cbs, Sel1l, Trim9, Tpd52l2, Mapk1, Dhrs13, Wnt7a, Ly6d, Ralgapa2,
Sncaip, Tmem184b, Stxbp5l, Lin52, Kctd5, Foxj1, Cdc16, Afg3l2, Krtap9-1, Dhps, Kcnh4, Serpina9, Cdk11b, Mphosph6, Hs6st1, Lbp, Kcna4, Arpc2, Igf2bp2, Wscd2, Sgsh, Krtap3-2, Tmcc3, Abat, Vps26a,
Zranb1, Esx1, Ddx50, Hlf, Nefl, Adcy5, Rrn3, Slc35c1, Nr2c2, Spib, Gpbp1, Flt1, Mdk, Gp5, Naglu, Sag, Fndc3a, Ccdc136, Camk2n2, Dio1, Seh1l, Wbp2nl, Cd2bp2, Dmrtb1, Lamc1,
Abcd2, Rnaseh1, Phpt1, Itgb3, Tnfaip2, Tuba1b, Scrn2, Pms1, Hand1, Anapc5, Taf11, Scn3a, Dazap1, Gsk3b, Nf2, Slc35f5, Usf1, Pid1, Atp6v1b2, Ttbk1, Kalrn, Gpr68, Lcmt1, Tcf15, Srd5a2,
Pdk1, Baz2a, Tatdn1, Timm50, Stk35, Pde9a, Heg1, Prlh, Ric3, Elfn1, Lbx1, Ranbp3, Nxph1, Slc26a11, Dscc1, Tcp11l1, Dvl3, Heatr3, Sorcs3, Dcbld2, Scgn, Ptpn13, Slc36a1, Col8a1, Neb,
Epha10, Taf7, Cd302, Tug1, Clpx, Egr1, Tcf25, Slc16a6, Atxn2, Slc39a1, Tbc1d7, Adm, Ackr5, Irgq, Gzma, Dtnb, Rwdd2a, Ssr2, Ldlrad3, Lmnb1, Bach1, Drd2, Pmf1, Notum, Gins1,
Nr5a1, Sf1, Sox1, Tlk1, Gfod1, Slc25a20, Foxa1, Cdc42ep5, Bhlhe23, Lect2, Clec3a, Psmd6, Mib1, Lrrc46, Mkks, Fabp3, Pitpnc1, Haghl, Sft2d2, Lrrc55, Ptpra, Yars2, Glis2, Krtap4-9, Wfs1, Igfbp2,
Dph1, Pbk, Sack1d, Ell3, Cryaa, Angpt2, Nlrc3, Ywhae, Ccnl1, App, Samd14, Zc3h12a, Ap2m1, Kctd7, Ccno, Puf60, Trim3, Sit1, Eftud2, Cmtm8, Wsb1, Slc16a11, Tnk2, Slc35a1, Creb1,
Arid3c, Dkk4, Tmprss5, Ppp2r5d, Lgals2, Atf4, Asap3, Pdxp, Ptms, Fam50a, Gtf2e1, Nav1, Phox2b, Rbm43, Ppy, Prss38, Asf1a, Tada1, Ubl7, Galnt2, Ncaph, Atf7ip, Flot2, Tmem71, Iah1,
Aatk, Gnb1, Klhl24, Cdk2ap2, Map2k2, Zmynd10, Ttc16, Sh3bgrl2, Mapk1ip1l, Bcl2l12, Acr, Nkx3-1, Lsg1, Eif2ak3, Ext2, Ezh1, Dnm1l, Adra1a, Ttc8, Pcdha8, Tsfm, Elp3, Fbxo41, Myh2, Prdm13,
Ccdc134, Pde4d, Sec63, Pcdhga8, Alg13, Rhog, Tdrd7, Cables1, Ltbp2, Shmt2, Pou5f2, Crebbp, Itfg1, Calhm2, Osbpl2, Ubl3, Rap1a, Atp1b2, Cfb, Slc29a3, Adam29, Zscan10, Krt83, Krtap17-1, Kif5b,
Ano7, Cep97, Ncald, Cldn12, Padi1, Bmp2k, Krtap10-4, Pdss2, Pde6d, Rpl14, Brd1, Cep76, Gpr150, Fgf7, Rsad2, Hsp90aa1, Susd3, Podxl2, Cnih2, Ufsp1, Rilp, Wnt8a, Dhx58, Cpne7, Upf3a,
Ttc9b, Ubtd2, Nicn1, Zbtb41, Tns3, Entpd1, Bhlhe41, Usp44, Chmp4b, Rictor, Snapc2, Fzd7, Tnni3, Serpini2, Tmem79, Zyg11b, Gsdmd, Tlx3, Nme2, Slc2a10, Rsad1, Kif3c, Gfap, Mtmr4, Dok7,
Gimap8, Myoz2, Vps37b, Susd2, Trip4, Sec16a, Diras2, Ipmk, Yeats2, Psen1, Col6a1, Spink13, Ctnnbl1, Snx25, Hunk, Tnc, Plcxd2, Lmbrd2, Lax1, Vcl, Nubp1, Pfkl, Aldh1a3, Ccdc9, Capzb,
Kcng3, Snap29, Raph1, Sh2b2, Fbln1, Macrod1, Vegfa, Gpr183, Nlk, Padi3, Zbtb10, Tfb1m, Pilra, Fibp, Tcerg1, Cldn3, Hace1, Fam20a, Chchd10, Naa16, Slc35h1, Egr2, Ly86, Chrnd, Slc2a4,
Ccm2, Bcl6
